Organism: Mus musculus
Source: Enrichr library MGI Mammalian Phenotype Level 4 2024
Set type: genes associated with a phenotype
Resource: http://www.informatics.jax.org/

Genes (9):
Btbd9, Gsx1, Ntrk1, Snx11, Tacr1, Trpa1, Trpm3, Trpm8, Trpv3

Gene list: Abnormal Thermosensation MP:0003663
